# perineurium

Organism: Drosophila melanogaster
Source: Alliance of Genome Resources curated wild-type expression

The outer two layers of glial cells that cover the central nervous system and the nerves. The outer layer is the perineurial glial sheath (sometimes referred to as the perineurial sheath outer layer); the inner layer is the subperineurial glial sheath (sometimes referred to as the perineurial sheath inner layer).

Genes expressed here (1):
- apolpp (apolipophorin): (second instar larval stage, immunohistochemistry) PMID:20685986

Further genes annotated to more specific terms (208):
CG5080, mirr, zyd, cas, Lac, su(Hw), gem, Orc5, for, Rab8, Dh31-R, CG14042, Orc2, IP3K2, Rab1, Rab39, babos, RnrS, CG10359, tou, Rrp1, CG11902, mir-8, Dg, dUTPase,
Gli, Cont, Bub3, hry, RabX4, ITP, rb, Oda, bero, Rab9, CG6693, CG11164, btd, Rab5, CycB3, CG11426, Treh, Dll, CG12702, gce, Ncc69, asp, geminin, schlank, zfh1,
Agps, Gabat, RabX6, Rab7, kcc, lama, asf1, Pura, insv, CG3036, RhoGEF4, ImpL2, ncd, Nrx-IV, shg, Cdk1, ftz, hkb, Vha55, PolD1, CycE, Klp61F, RabX1, svp, sws,
wg, CG10444, gcm, Rcc1, CG10702, per, nrv2, Mcm5, DIP-epsilon, how, Roc2, pnt, Nrg, RnrL, CG2310, CG13912, mira, Rab19, RanGAP, Moe, PCNA, Inx2, CG8142, LanA, Sdr,
Bsg, mars, Manf, BEAF-32, Slbp, NetB, moody, Mdr65, loco, vkg, Ibf2, ct, sd, Rab10, fzr, Ntan1, wrapper, fabp, daw, bdl, SP555, Gs2, M1BP, CG31221, CG3168,
Nagk, Tret1-1, Galphai, WRNexo, Rab2, Rab35, PyK, pav, path, lig, CG6126, Ilk, Rab14, Rab4, CG18417, repo, neur, scra, Ald1, spin, Rab6, CG8036, AdamTS-A, Rab23, CG6225,
pain, Mes2, bi, Tsp42Ed, CG44247, SNF4Agamma, stai, fzy, salm, Dmtn, NimC4, CG4829, Rab30, Dr, Ipo9, Rab18, Eaat1, fz3, Ip6k, Ilp2, CG9135, klu, MFS14, pros, dlp,
tim, prc, pita, apt, E2f1, MFS3, Mmp2, Indy, Klp67A, unpg, Ran, CASK, Mcm3, trx, SMC2, Vmat, H15, Vdup1, yki, dnk, toy, gcm2, ase, gb, timeout,
CG11670, CG4854, en, Rab3, Hsp27, Oatp58Dc, Rab11, SPARC

Identifier: FBbt:00007090
Parent terms: is a multi-tissue structure; part of nervous system
Child terms with annotated genes: surface glial cell (208); perineurial glial sheath (33); subperineurial glial sheath (57)
